Drug targets in DrugBank (Homo sapiens), target genes, then the drug

MAOB: (R)-N-methyl-N-2-propynyl-1-indanamine
MAOB: (S)-(+)-2-[4-(FLUOROBENZYLOXY-BENZYLAMINO)PROPIONAMIDE]
MAOB: 4-HYDROXY-N-PROPARGYL-1(R)-AMINOINDAN
MAOB: 4-hydroxybenzoic acid
MAOB: 5-Hydroxy-N-Propargyl-1(R)-Aminoindan
MAOB, MAOA: 7-[(3-CHLOROBENZYL)OXY]-2-OXO-2H-CHROMENE-4-CARBALDEHYDE
MAOB: 7-[(3-CHLOROBENZYL)OXY]-4-[(METHYLAMINO)METHYL]-2H-CHROMEN-2-ONE
MAOB: Budipine
MAOB: EVT 302
MAOB, TRPV3, ESR1, AR, ESR2: Eugenol
MAOB, MAOA, MAPT: Flortaucipir F-18
MAOB, MAOA: Indantadol
MAOB, MAOA: Iproniazid
MAOB: Isatin
MAOB, MAOA: Isocarboxazid
MAOB, MAOA, ACHE: Ladostigil
MAOB, MAOA: Moclobemide
MAOB: N-(2-AMINOETHYL)-P-CHLOROBENZAMIDE
MAOB: N-METHYL-N-[(1R)-1-METHYL-2-PHENYLETHYL]PROP-2-EN-1-AMINE
MAOB: N-Propargyl-1(S)-Aminoindan
MAOB, MAOA, COMT: Nialamide
MAOB, MAOA: Pargyline
MAOB, PPARG: Pioglitazone
MAOB, MAOA, NR1I2: Piperine
MAOB: Protocatechualdehyde
MAOB, MAOA: Psoralen
MAOB, BCL2: Rasagiline
MAOB: Safinamide
MAOB, TACR1, MAOA: Selegiline
MAOB: Sulfadoxine
MAOB, MAOA: Toloxatone
MAOB, MAOA: Tranylcypromine
MAOB, MAOA, HTR2A: Tryptamine
MAOB, KDM1A: Vafidemstat
MAOB, MAOA, SLC6A4: Zimelidine
MAP1A, MAP1B: Demecolcine
MAP2, MAP1A, ESR1, ESR2: Estramustine
MAP2K1: (5S)-4,5-difluoro-6-[(2-fluoro-4-iodophenyl)imino]-N-(2-hydroxyethoxy)cyclohexa-1,3-diene-1-carboxamide
MAP2K1: 2-[(2-chloro-4-iodophenyl)amino]-N-{[(2R)-2,3-dihydroxypropyl]oxy}-3,4-difluorobenzamide
MAP2K1: 2-[(4-ETHYNYL-2-FLUOROPHENYL)AMINO]-3,4-DIFLUORO-N-(2-HYDROXYETHOXY)BENZAMIDE
